RNA 3'-end processing
Nakaseomyces glabratus CBS 138, Gene Ontology annotations

Any process involved in forming the mature 3' end of an RNA molecule.

Identifier: GO:0031123
Synonyms: RNA 3' end processing
Parent terms: is a RNA processing
Child terms with annotated genes: mitochondrial RNA 3'-end processing (2); mRNA 3'-end processing (6); snRNA 3'-end processing (1); tRNA 3'-end processing (3); co-transcriptional RNA 3'-end processing, cleavage and polyadenylation pathway (4)
Aspect: biological process
Evidence codes: IEA electronic annotation

Genes annotated directly (1):
- CAGL0L02277g: acts upstream of or within, IEA

Further genes annotated to more specific terms (11):
- CAGL0B04037g
- CAGL0D06182g
- CAGL0E03179g
- CAGL0F06479g
- CAGL0H07975g
- CAGL0H08415g
- CAGL0J07810g
- CAGL0M04081g
- CAGL0M05159g
- CCA1 (tRNA adenylyltransferase)
- SUV3 (ATP-dependent RNA helicase SUV3)
